RNASE3 (Homo sapiens): relations recorded in curated interaction databases

RNASE3 interacts with ACTA2 (IntAct/BioGRID) [PMID 28514442, 33961781]; ACTB (IntAct/BioGRID) [PMID 28514442, 33961781]; ACTBL2 (IntAct/BioGRID) [PMID 28514442, 33961781]; BLK (IntAct/BioGRID) [PMID 28514442, 33961781]; EFR3B (IntAct/BioGRID) [PMID 28514442, 33961781]; GGPS1 (IntAct/BioGRID) [PMID 28514442, 33961781]; GNAZ (IntAct/BioGRID) [PMID 28514442]; GTPBP2 (IntAct/BioGRID) [PMID 28514442, 33961781]; HNF4A (BIND) [PMID 14988562]; POTEI (IntAct/BioGRID) [PMID 28514442, 33961781]; RAD21 (BioGRID) [PMID 22145905]; RNF123 (IntAct/BioGRID) [PMID 28514442]; RNH1 (IntAct/BioGRID) [PMID 28514442, 33961781]; UBAC1 (IntAct/BioGRID) [PMID 28514442, 33961781].